# biceps brachii

Organism: Mus musculus
Source: Alliance of Genome Resources curated wild-type expression
Aspect: anatomical structure

Genes expressed here (7):
- Dmd (dystrophin, muscular dystrophy): (TS27, immunohistochemistry) PMID:36347940; (TS28, immunohistochemistry) PMID:36347940
- Wdpcp (WD repeat containing planar cell polarity effector): (TS28, RT-PCR) PMID:34225660
- Tmem14c (transmembrane protein 14C): (TS23, RNA in situ) PMID:21267068
- Pitx2 (paired-like homeodomain transcription factor 2): (TS28, knock-in reporter) PMID:17166778
- Mstn (myostatin): (TS28, northern) PMID:9139826
- Pygm (muscle glycogen phosphorylase): (TS23, RNA in situ) PMID:21267068
- Mki67 (antigen identified by monoclonal antibody Ki 67): (TS27, immunohistochemistry) PMID:36347940; (TS28, immunohistochemistry) PMID:36347940

Identifier: EMAPA:19108
Parent terms: is a upper arm muscle
